MYB (Homo sapiens): relations recorded in MSigDB transcription factor motif sets

MYB controls expression of ABHD2; ACTC1; ADAM2; ADAMTS3; ADD3; ADGRG4; ADISSP; AEBP2; AFF4; AGBL5; AGER; AHNAK; AK2; AKR1A1; ALDH6A1; ALDOA; ALOX12B; ANAPC2; ANGPTL5; ANK2; ANKRD17; ANKRD28; ANKZF1; AP2B1; APLN.
MYB controls expression of ARF6; ARHGAP12; ARHGAP45; ARHGEF6; ARL1; ARL4C; ARL6IP6; ARL8B; ASB7; ASH1L; ASIC1; ASIC2; ASPA; ASXL2; ATF5; ATG9A; ATP2B2; ATXN3; AURKA; AVPR1B; B3GALT2; B4GALNT1; BAP1; BARHL1; BCL9L.
MYB controls expression of BDNF; BEND4; BEST3; BHLHE22; BHLHE40; BMAL1; BRD8; BRME1; BRPF1; BSCL2; BUD31; C10orf53; C11orf16; C19orf47; C1orf21; C21orf58; C4A; C4B; C6; CACNA1G; CACNB2; CACNB3; CACNG2; CADM1; CADM2.
MYB controls expression of CALM3; CAMK2A; CANX; CAPN11; CAPZA1; CARD16; CASK; CBX6; CCDC171; CCL5; CCND2; CD44; CD5; CD68; CDC14B; CDC27; CDCA3; CDH13; CDH20; CDK14; CDK17; CDK2; CEBPB [PMID 10542314]; CELF1; CEP97.
MYB controls expression of CFAP20; CFAP69; CHGA; CHN1; CHRDL1; CITED2; CLDN8; CLTRN; CNOT2; CNTD1; CNTF; CNTN4; COA3; COL12A1; COLEC10; COMMD3; COP1; COQ10B; COX7A2P2; CPEB4; CPNE1; CPNE6; CRAT; CREB5; CRTC2.
MYB controls expression of CSAD; CSDE1; CSTF1; CTNNA2; DACT1; DALRD3; DAP3; DDIT3; DDR2; DDX17; DENND4A; DERL3; DGKI; DHX30; DIO1; DLG3; DLGAP1; DLX1; DLX2; DMD; DNAH12; DNAI4; DNAJB1; DOCK1; DSCAM.
MYB controls expression of DTX1; DVL2; E2F3; E4F1; EDC4; EGR3; EHMT1; EHMT2; EIF4G2; ELAVL4; EPB41; EPC1; ERBB4; ERG28; ERGIC1; ERLIN1; ERRFI1; ESRRA; ESRRG; ETV4; EYA1; FAF2; FAM13B; FAM181A; FAM53C.
MYB controls expression of FAM91A1; FANCD2OS; FAP; FBXL14; FBXL2; FBXO24; FBXO34; FCGBP; FCRLA; FEZF2; FGF12; FGF13; FGF16; FIGN; FLI1; FMOD; FOXF2; FOXP1; FOXP2; FRAS1; FST; FSTL5; FUT11; FXR2; FYN.
MYB controls expression of G3BP2; GABPB2; GAN; GBA2; GCAT; GCNT2; GJA1; GMFG; GMPR2; GNAS; GNAT1; GNB2; GNG3; GNL1; GOLGA7; GPC4; GPHN; GPR21; GPR22; GRIA3; GRK2; GRK5; GSK3B; GTF3C2; GUCA2B.
MYB controls expression of GYG1; H1-1; HCN1; HEBP1; HELZ2; HEPACAM; HERPUD2; HES6; HEXIM1; HHEX; HMBOX1; HMGA2; HMGN2P46; HNF1A; HNRNPA3; HNRNPF; HNRNPH3; HNRNPUL1; HOXA11; HOXA2; HOXA3; HOXB3; HOXB4; HOXB5; HOXB8.
MYB controls expression of HOXC6; HR; HRH4; HSPA9; HTN1; HTR2C; HYCC1; ID3; ID4; IER5; IFT57; IGFBP4; IGSF1; IL11RA; IL1RAPL1; IL4; IL4I1; ING3; INTS9; ITGA5; ITPKB; IVL; JADE1; JADE2; JARID2.
MYB controls expression of JPH3; JUND; KAT6A; KCNJ15; KCNK7; KDM6A; KIF20A; KLF12; KLF5; KLF9; KLHL35; KMT2A; KMT2B; KMT2D; KMT2E; KMT5A; KPNB1; KRT14; KRT25; KRTAP17-1; KTN1; LAMA3; LEP; LHX1; LHX6.
MYB controls expression of LIG4; LINC03122; LINS1; LMNA; LMO3; LNPEP; LPCAT3; LRCH4; LRFN5; LTBP1; LUC7L3; LYAR; LYN; MAEL; MANF; MAP1S; MAP4; MAP4K4; MAP9; MAZ; MB; MBD3; MBD6; MDGA2; MDM1.
MYB controls expression of MED13; MED26; MFN1; MFSD5; MGLL; MICAL2; MIDEAS; MIER1; MINDY1; MIR22HG; MLLT10; MLN; MNAT1; MNT; MORF4L1; MORF4L2; MPRIP; MROH2B; MSN; MTCH2; MTF2; MTFR1; MTRFR; MXD3; MXI1.
MYB controls expression of MYL6B; MYO18A; MYO18B; MYOG; MYOZ2; NCOA5; NDEL1; NDST2; NDUFC1; NEDD8; NEUROD6; NEUROG3; NFE2; NFIL3; NFYA; NIPBL; NKAIN1; NKX2-8; NLGN2; NLK; NMUR1; NOL4L; NOTCH2; NOTCH2NLA; NOVA1.
MYB controls expression of NOVA2; NR2E1; NR2F1; NR6A1; NRF1; NRG1; NRGN; NRXN3; NUFIP2; NUP62; NXPH1; OARD1; OAZ2; OCRL; ODF2; ODF4; OGDHL; OMG; ONECUT1; OPCML; ORAI3; ORMDL2; OSR1; OTX1; OVOL2.
MYB controls expression of P2RY2; PABPC1; PABPC3; PAFAH1B1; PAN2; PAPOLG; PBX1; PCDH9; PCNT; PCSK1N; PCYT2; PDAP1; PDE3B; PDGFB; PDZRN4; PELP1; PER1; PEX16; PFN2; PGM1; PHC1; PHF7; PHOX2B; PIAS1; PIGH.
MYB controls expression of PIK3AP1; PIK3CG; PIK3R3; PIP4K2B; PITX2; PLA2G6; PLXNC1; PMEL; PNMA1; PNOC; PNRC2; POGZ; POLH; POMT1; PPARGC1B; PPIG; PPM1E; PPME1; PPP2R5B; PPP4R4; PRDM10; PRDM12; PRDM13; PRDM16; PREB.
MYB controls expression of PRICKLE1; PRKACA; PRPF38B; PRR3; PRRG4; PRUNE1; PSMA1; PTCD3; PTCHD4; PTMS; PTPA; PTPN22; PURA; QRICH1; R3HCC1L; RAB2A; RAB3C; RAB4B; RALY; RANBP1; RAPSN; RARG; RASA3; RBBP6; RBM14.
MYB controls expression of RBM39; RBM6; RCAN2; RDH11; REPS1; RFX3; RFX4; RGN; RGS2; RHBDD3; RHOA; RHOBTB3; RHOC; RHOV; RIMS1; RIN1; RNF38; ROCK1; RPL4; RPRD2; RREB1; RSBN1; RTN4; RUNX1T1; RUVBL2.
MYB controls expression of S1PR2; SAE1; SARM1; SASS6; SCML2; SCN3B; SCN5A; SDC1; SEC16B; SECISBP2; SEMA6D; SEMA7A; SEPTIN12; SESN2; SESN3; SEZ6L2; SF3B1; SH3KBP1; SHMT1; SIX4; SKAP1; SKIDA1; SLC16A6; SLC22A11; SLC37A1.
MYB controls expression of SLC39A3; SLC39A4; SLC6A20; SLC6A9; SLC9A7; SLC9C2; SMARCA2; SMCO4; SNRPD1; SNX6; SOBP; SOCS2; SORT1; SOX5; SP1; SPAG9; SPATA8; SPATS2; SPINT2; SPOCK2; SRGAP2; SRSF2; SRSF5; SRSF8; SSBP2.
MYB controls expression of SSNA1; ST7L; STAG2; STC1; STC2; STK11IP; STMN1; STT3B; SUCO; SULF1; SYNC; SYNM; SYNPO; SYVN1; TAF5; TASL; TCF12; TCTA; TEX47; TFAP2C; TGFBRAP1; TGM5; TIMP4; TLE3; TMED2.
MYB controls expression of TMEM109; TMEM132E-DT; TMEM35A; TMEM60; TMEM62; TMEM97; TNNI1; TNPO3; TNS2; TOB1; TOM1 [PMID 9135152, 11792321]; TOR1AIP1; TOX2; TP63; TPM3; TPP2; TRAFD1; TRIM2; TRIM37; TRMT13; TRMT2A; TRPC1; TSC22D1; TTC16; TUG1.
MYB controls expression of TYRO3; TYSND1; UBE2H; UBE2K; UBE2M; UBE2R2; UBE2S; UBE3A; UGGT1; USP2; USP32; VAPA; VAV1; VCPIP1; VCPKMT; VIS1; VN1R3; VPS13A; VPS26A; WAC; WBP2NL; WDR81; WDR82; WDR90; WFS1.
MYB controls expression of WIPI1; WNT3; WNT4; WNT5A; WNT9B; XPO1; XPO5; XPO7; YBX2; YBX3; YPEL1; YWHAE; YWHAQ; YWHAZ; YY1AP1; ZBTB12; ZBTB17; ZBTB26; ZBTB32; ZBTB47; ZBTB49; ZC2HC1C; ZIC4; ZMYM2; ZMYND8.
MYB controls expression of ZNF148; ZNF263; ZNF281; ZNF296; ZNF362; ZNF367; ZNF462; ZNF746; ZNF767P; ZSWIM2; ZYX.
MYB has its expression controlled by BACH1; BACH2; EGR1; EGR2; EGR3; EGR4; GATA4; IRF1; JUN [PMID 1527086]; LEF1; MAZ; MEIS1; MYC; NFE2; PITX2; RORA; SP1; STAT1; STAT2; ZEB1.